Skin-naive Thymus-Derived Cd8-Positive, Alpha-Beta T Cell
Homo sapiens, Enrichr library Tabula Sapiens

Set type: marker genes of a cell type
Resource: https://tabula-sapiens-portal.ds.czbiohub.org/

Genes (100):
ATP5F1E, B2M, BTG1, CD7, CXCR4, EEF1A1, EEF1D, EIF1, FAU, FTH1, FTL, GAPDH, HLA-A, HLA-B, HLA-C, MT-ATP6, MT-CO1, MT-CO2, MT-CO3, MT-CYB, MT-ND1, MT-ND3, MT-ND4, NACA, PTMA,
PTPRC, RACK1, RGS1, RPL10A, RPL11, RPL12, RPL13A, RPL14, RPL15, RPL18, RPL18A, RPL19, RPL21, RPL22, RPL23A, RPL26, RPL27, RPL28, RPL29, RPL3, RPL30, RPL32, RPL34, RPL35, RPL35A,
RPL36, RPL37, RPL37A, RPL38, RPL39, RPL41, RPL5, RPL6, RPL7A, RPL8, RPL9, RPLP1, RPLP2, RPS10, RPS11, RPS13, RPS14, RPS15, RPS15A, RPS16, RPS18, RPS19, RPS2, RPS21, RPS23,
RPS24, RPS25, RPS26, RPS27, RPS27A, RPS28, RPS29, RPS3, RPS3A, RPS4X, RPS5, RPS6, RPS7, RPS8, RPS9, RPSA, SARAF, SRGN, TMSB10, TMSB4X, TPT1, TSC22D3, UBA52, VIM, ZFP36L2
